Gene list: neuron projection morphogenesis (GO:0048812)
Species: Danio rerio
Database: FishEnrichr library GO Biological Process GeneRIF Predicted zscore
Set type: genes predicted for the term from their co-expression with genes already linked to it

Genes (40):
appa, appb, arnt2, asic1a, asic4a, atp1a2a, atp6v0cb, atp6v1aa, atp6v1b2b, atp6v1h, cap2, cdk5r1b, celf2, clstn1, elavl4, elovl4a, fez1, glra1, hsp70.3, hsp90aa1.2, kif1b, kif5aa, ldb2a, lgr4, lurap1,
msi2b, npas4a, nrxn2a, nsmfb, olfm1b, pou4f2, scn8aa, sema6a, shox, sim1a, slc6a5, smyd1a, stmn4, tcf7l2, zic3
